# Muscle Rigidity

Organism: Homo sapiens
Source: Harmonizome dataset HuGE Navigator Gene-Phenotype Associations
Set type: phenotype
Association: gene-phenotype associations by automated GWAS curation
Measurement: genetic association by text-mining

Continuous involuntary sustained muscle contraction. When an affected muscle is passively stretched, the degree of resistance remains constant regardless of the rate at which the muscle is stretched. This feature helps to distinguish rigidity from muscle spasticity. (Human Phenotype Ontology, HP_0002063)

Genes (9):
APOE, BDNF, DRD2, DRD3, HTR2A, HTR2C, LRRK2, PRKN, PRNP
